# photoreceptor

Organism: Drosophila melanogaster
Source: FlyBase phenotype annotations (phenotypic class, or the anatomical structure affected)
Further genes annotated only to more specific terms: 1384

A light sensitive sense organ.

Genes whose perturbation gives this phenotype (52):
- Fas2 (Fasciclin 2): Fas2<e76> PMID:9847240
- SCAR (SCAR): SCAR<Δ37> (adult stage, somatic clone) PMID:21884694
- dipp-3 (defective in phototaxis plasticity 3): dipp-3<1>
- csw (corkscrew): csw<13-87> (larval stage) PMID:18483552; csw<1> (larval stage) PMID:18483552; csw<lf>
- EMC3 (ER membrane protein complex subunit 3): EMC3<Δ4> (pupal stage) PMID:25715730; EMC3<e02662> (pupal stage) PMID:25715730
- pxl (proximalless): pxl<1>
- Cam (Calmodulin): Cam<unspecified> PMID:9796815
- dos (daughter of sevenless): dos<1.46> PMID:10601017; dos<1.46> (somatic clone) PMID:18483552
- Rac1 (Rac1): Rac1<GMR.PN> PMID:9808621
- cnk (connector enhancer of ksr): cnk<hs.sev.Tag:FLAG> PMID:9814705
- Abi (Abelson interacting protein): Abi<Δ20> PMID:25203209
- Nrd1 (Nardilysin): Nrd1<Q376X> (adult stage, somatic clone) PMID:28017472
- norpA (no receptor potential A): norpA<P16> PMID:9796815; norpA<H52> PMID:9796815; norpA<P24> PMID:12653936
- inaC (inactivation no afterpotential C): inaC<2> PMID:16005297
- S (Star): S<05671> PMID:14507785; S<IIN> (third instar larval stage) PMID:20957186
- SERCA (Sarco/endoplasmic reticulum Ca(2+)-ATPase): SERCA<S5> (somatic clone) PMID:10545110
- Apc (APC-like): Apc<Q8> (adult stage) PMID:22028028
- ru (roughoid): ru<1> PMID:14507785
- N (Notch): N<spl-1> (third instar larval stage) PMID:20140910
- sicily (severe impairment of CI with lengthened youth): sicily<E> (adult stage, progressive, somatic clone) PMID:28965825
- sca (scabrous): sca<1> PMID:14507785
- Cyfip (Cytoplasmic FMR1 interacting protein): Cyfip<85.1> (adult stage, somatic clone) PMID:21884694
- mew (multiple edematous wings): mew<498> PMID:9435290
- msn (misshapen): msn<102> (somatic clone) PMID:10848599
- Patj (patj): Patj<Δ7> (pupal stage, somatic clone) PMID:22791898
- Galphaq (G protein alpha subunit q): Gαq<1> PMID:9796815
- Sh (Shaker): Sh<14> PMID:16525044
- Hrs (Hepatocyte growth factor regulated tyrosine kinase substrate): Hrs<D28> (somatic clone, third instar larval stage) PMID:25790850
- shi (shibire): shi<7C7> (somatic clone, increased number, third instar larval stage) PMID:25790850
- trp (transient receptor potential): trp<2> PMID:9427248; trp<1> PMID:9427248
- Arpc1 (Actin-related protein 2/3 complex, subunit 1): Arpc1<Q25sd> (adult stage, somatic clone) PMID:21884694
- sdk (sidekick): sdk<P1> PMID:9310325
- dock (dreadlocks): dock<04723> (somatic clone) PMID:10848599; dock<04723> PMID:10848599
- inaD (inactivation no afterpotential D): inaD<T1> PMID:9796815; inaD<T2> PMID:9796815
- aos (argos): aos<GMR.PS> PMID:10226010
- Rac2 (Rac2): Rac2<GMR.PN> PMID:9808621
- trpl (transient receptor potential-like): trpl<302> PMID:9427248
- porin (porin): porin<G2294> PMID:17525991
- milt (milton): milt<92> PMID:16717129
- beat-Ia (beaten path Ia): beat-Ia<3> PMID:9847240; beat-Ia<tric-1> PMID:9847240; beat-Ia<2> PMID:9847240
- Shab (Shaker cognate b): Shab<2> PMID:16525044; Shab<1> PMID:16525044; Shab<3> PMID:16525044
- pan (pangolin): pan<13> PMID:9674432; pan<ER1> PMID:9674432
- Rab7 (Rab7): Rab7<Gal4-KO> (progressive, somatic clone) PMID:24327558; Rab7<Gal4-KO> PMID:24327558
- BRWD3 (BRWD3): BRWD3<s5349> (somatic clone) PMID:25666827
- Ttd14 (TRPL translocation defect 14): Ttd14<P75L> (adult stage, somatic clone) PMID:26509977
- pnt (pointed): pnt<03680> PMID:8033205; pnt<03520> PMID:8033205
- fng (fringe): fng<80> PMID:9834034; fng<13> PMID:9834034
- Vav (Vav guanine nucleotide exchange factor): Vav<1> (third instar larval stage) PMID:20147552; Vav<G0147> (third instar larval stage) PMID:20147552; Vav<3> (somatic clone, third instar larval stage) PMID:20147552
- spi (spitz): spi<SCP1> PMID:14507785
- Cdc42 (Cell division cycle 42): Cdc42<GMR.PN> PMID:9808621
- Synj (Synaptojanin): Synj<LY> PMID:16269341; Synj<YN> PMID:16269341
- Marf (Mitochondrial assembly regulatory factor): Marf<B> (adult stage, progressive) PMID:28965825

Identifier: FBbt:00005162
Parent terms: is a sense organ; part of visual system
Child terms with annotated genes: ocellus (54); eye (1410); ommatidium (655); eyelet (3); Bolwig organ (33)
